Gene list: golgi cisterna
Species: Homo sapiens
Database: Harmonizome dataset GO Cellular Component Annotations 2015
Description: Any of the thin, flattened membrane-bounded compartments that form the central portion of the Golgi complex. (Gene Ontology, GO_0031985)
Link: http://amigo.geneontology.org/amigo/term/GO:0031985
Set type: cellular component

Genes (21):
BET1 SGMS1 GOLPH3 RAB34 LLGL1 ATL1 B4GALT1 STX16 GOLGA5 GCNT1 CIT HID1 SORL1 SMPD3 TMEM59 GOLGA2 NECAB3 ACP3 B3GALT6 RAB30 AP4M1
